Gene list: Decreased Alveolar Lamellar Body Number MP:0010890
Species: Mus musculus
Database: Enrichr library MGI Mammalian Phenotype Level 4 2024
Set type: genes associated with a phenotype
Resource: http://www.informatics.jax.org/

Genes (10):
- Abca3 (ATP-binding cassette, sub-family A member 3)
- Atp23 (ATP23 metallopeptidase and ATP synthase assembly factor homolog)
- Egfr (epidermal growth factor receptor)
- Fstl1 (follistatin-like 1)
- Hsd11b1 (hydroxysteroid 11-beta dehydrogenase 1)
- Lhx4 (LIM homeobox protein 4)
- Mcrip1 (MAPK regulated corepressor interacting protein 1)
- Ndst1 (N-deacetylase/N-sulfotransferase (heparan glucosaminyl) 1)
- Pthlh (parathyroid hormone-like peptide)
- Rcn3 (reticulocalbin 3, EF-hand calcium binding domain)
